Organism: Xenopus laevis
Source: Alliance of Genome Resources disease annotations
Evidence codes: IEA electronic annotation

Associated genes (2):
- synj1.L (synaptojanin 1 L homeolog): implicated via orthology, IEA based on SYNJ1 (Hsa)
- synj1.S (synaptojanin 1 S homeolog): implicated via orthology, IEA based on SYNJ1 (Hsa)

Disease: developmental and epileptic encephalopathy 53
A developmental and epileptic encephalopathy characterized by infantile onset of intractable seizures, hypotonia, poor or absent global development, severe intellectual disability and spastic quadriplegia that has material basis in homozygous or compound heterozygous mutation in the SYNJ1 gene on chromosome 21q22.
Identifier: DOID:0080464
Synonyms: DEE53; early infantile epileptic encephalopathy 53; EIEE53
Parent terms: is a early infantile epileptic encephalopathy; is a autosomal recessive disease; is a developmental and epileptic encephalopathy
